purine nucleoside binding
Homo sapiens, miEAA, miRPathDB GO Molecular function mature

microRNAs (16):
- hsa-miR-214-3p
- hsa-miR-181c-3p
- hsa-miR-1233-5p
- hsa-miR-4520-3p
- hsa-miR-6500-5p
- hsa-miR-18a-5p
- hsa-miR-484
- hsa-miR-4633-3p
- hsa-miR-6774-3p
- hsa-miR-939-5p
- hsa-miR-6881-5p
- hsa-miR-1343-5p
- hsa-miR-3677-3p
- hsa-miR-186-5p
- hsa-miR-155-5p
- hsa-miR-2115-3p
